# positive regulation of glycoprotein biosynthetic process

Organism: Homo sapiens
Source: Harmonizome dataset GO Biological Process Annotations 2025
Set type: biological process
Association: gene-biological process associations from curated gene annotations
Measurement: association by literature curation

Any process that increases the rate, frequency, or extent of the chemical reactions and pathways resulting in the formation of glycoproteins, any protein that contains covalently bound glycose (i.e. monosaccharide) residues; the glycose occurs most commonly as oligosaccharide or fairly small polysaccharide but occasionally as monosaccharide. (Gene Ontology, GO_0010560)

Genes (13):
CCL21, SOAT1, CCR7, IGF1, CHORDC1, ABCA2, IL33, SLC51B, SLC2A10, CCL19, GOLGA2, RAMP1, PLCB1

Link: http://amigo.geneontology.org/amigo/term/GO:0010560
